# P12.ap

Organism: Caenorhabditis elegans
Source: Alliance of Genome Resources curated wild-type expression

post-embryonic cell of pedigree P12.ap

Genes expressed here (1):
- egl-5 (Homeobox protein egl-5): (Nematoda Life Stage, immunohistochemistry) PMID:10049576

Identifier: WBbt:0007233
Parent terms: is a post-embryonic cell
